Phenotype: phototoxicity
Species: Mus musculus
Database: Mouse Genome Informatics, Mammalian Phenotype annotations of single-gene genotypes
Description: condition caused by overexposure to UV light or from the combination of exposure to specific wavelengths and a phototoxic substance
Identifier: MP:0005653
Parent terms: is a abnormal skin condition; is a abnormal homeostasis; is a abnormal skin physiology

Genes whose perturbation gives this phenotype (3):
- Abcg2 (ATP binding cassette subfamily G member 2 (Junior blood group)): Abcg2<tm1Ahs>/Abcg2<tm1Ahs> PMID:12429862
- Ercc5 (excision repair cross-complementing rodent repair deficiency, complementation group 5): Ercc5<tm2Shm>/Ercc5<tm2Shm> PMID:15082767; Ercc5<tm3Shm>/Ercc5<tm3Shm> PMID:15082767; Ercc5<tm4Shm>/Ercc5<tm4Shm> PMID:15082767; 2 more
- Mirc35hg (microRNA cluster 35, host gene): Mirc35hg<Gt(D016D06)Wrst>/Mirc35hg<Gt(D016D06)Wrst> PMID:23341629
